Ensifer adhaerens: curated Gene Ontology annotations
Source: UniProt-GOA
Evidence codes: IDA direct assay

N-carbamoyl-D-amino acid hydrolase activity (molecular function, GO:0047417)
- Q5S260 (N-carbamoyl-D-amino acid hydrolase): enables, IDA PMID:16546310

N-carbamoyl-L-amino-acid hydrolase activity (molecular function, GO:0050538)
- Q5S260: NOT enables, IDA PMID:16546310

beta-ureidopropionase activity (molecular function, GO:0003837)
- Q5S260: NOT enables, IDA PMID:16546310

protein homotetramerization (biological process, GO:0051289)
- Q5S260: involved in, IDA PMID:16546310
